# decreased protein localization to mitotic spindle midzone, with protein distributed along spindle, during anaphase B

Organism: Schizosaccharomyces pombe
Source: PomBase single-locus phenotype annotations

A cell phenotype observed in the vegetative growth phase of the life cycle in which the localization of a protein to the mitotic spindle midzone is decreased, and some of the protein is present along the entire length of the spindle, during anaphase B of mitosis.

Genes whose perturbation gives this phenotype (1):
- klp9 (kinesin-6 family microtubule motor protein Klp9): klp9-2 (amino_acid_mutation, Not assayed or wild type, microscopy) PMID:31089172; klp9-G296A (amino_acid_mutation, Not assayed or wild type, microscopy) PMID:31089172; klp9-delta38C (partial_amino_acid_deletion, Not assayed or wild type, microscopy) PMID:28178520

Identifier: FYPO:0006644
Synonyms: decreased protein localisation to mitotic spindle midzone, with protein distributed along spindle, during anaphase B; decreased protein localization to mitotic spindle midzone, with protein distributed along spindle, during anaphase B during vegetative growth; decreased protein localization to spindle midzone, with protein distributed along spindle, during anaphase B during mitotic cell cycle; decreased protein localization to spindle midzone, with protein distributed along spindle, during anaphase B of mitosis; reduced protein localization to mitotic spindle midzone, with protein distributed along spindle, during anaphase B
Parent terms: is a decreased protein localization to mitotic spindle midzone; is a decreased protein localization to mitotic spindle midzone during anaphase B
